# DG(15:0/0:0/20:3n6)

Organism: Homo sapiens
Source: Harmonizome dataset HMDB Metabolites of Enzymes
Set type: metabolite
Association: protein-metabolite associations by manual literature curation
Measurement: association by literature curation

Genes (108):
- PLCG2 (phospholipase C gamma 2)
- MOGAT3 (monoacylglycerol O-acyltransferase 3)
- PRKD1 (protein kinase D1)
- CDIPT (CDP-diacylglycerol--inositol 3-phosphatidyltransferase)
- ARAF (A-Raf proto-oncogene, serine/threonine kinase)
- RAPGEF2 (Rap guanine nucleotide exchange factor 2)
- PRKCI (protein kinase C iota)
- PLEKHM1 (pleckstrin homology and RUN domain containing M1)
- AGK (acylglycerol kinase)
- DGKD (diacylglycerol kinase delta)
- PCYT1A (phosphate cytidylyltransferase 1A, choline)
- PNPLA4 (patatin like domain 4, phospholipase and triacylglycerol lipase)
- LIPF (lipase F, gastric type)
- GAL3ST1 (galactose-3-O-sulfotransferase 1)
- ARHGAP29 (Rho GTPase activating protein 29)
- PRKCE (protein kinase C epsilon)
- RASGRP1 (RAS guanyl releasing protein 1)
- CDS1 (CDP-diacylglycerol synthase 1)
- ARHGAP45 (Rho GTPase activating protein 45)
- MOGAT1 (monoacylglycerol O-acyltransferase 1)
- CEL (carboxyl ester lipase)
- PNLIP (pancreatic lipase)
- PLCG1 (phospholipase C gamma 1)
- CDC42BPG (CDC42 binding protein kinase gamma)
- RASGRP2 (RAS guanyl releasing protein 2)
- DGKK (diacylglycerol kinase kappa)
- AKAP13 (A-kinase anchoring protein 13)
- LIPE (lipase E, hormone sensitive type)
- RASSF1 (Ras association domain family member 1)
- LPL (lipoprotein lipase)
- SGMS1 (sphingomyelin synthase 1)
- CDC42BPA (CDC42 binding protein kinase alpha)
- KSR1 (kinase suppressor of ras 1)
- AWAT1 (acyl-CoA wax alcohol acyltransferase 1)
- PLCH1 (phospholipase C eta 1)
- GMIP (GEM interacting protein)
- DGKB (diacylglycerol kinase beta)
- DGAT2L6 (diacylglycerol O-acyltransferase 2 like 6)
- PLCB1 (phospholipase C beta 1)
- ARHGEF28 (Rho guanine nucleotide exchange factor 28)
- PNLIPRP3 (pancreatic lipase related protein 3)
- PITPNM1 (phosphatidylinositol transfer protein membrane associated 1)
- DGKG (diacylglycerol kinase gamma)
- PNLIPRP1 (pancreatic lipase related protein 1)
- PLCE1 (phospholipase C epsilon 1)
- STAC3 (SH3 and cysteine rich domain 3)
- DAGLB (diacylglycerol lipase beta)
- CDC42BPB (CDC42 binding protein kinase beta)
- PRKCB (protein kinase C beta)
- PLPP1 (phospholipid phosphatase 1)
- BRAF (B-Raf proto-oncogene, serine/threonine kinase)
- PLCD4 (phospholipase C delta 4)
- PRKCD (protein kinase C delta)
- PNPLA3 (patatin like domain 3, 1-acylglycerol-3-phosphate O-acyltransferase)
- MYO9B (myosin IXB)
- TRPC3 (transient receptor potential cation channel subfamily C member 3)
- DGKH (diacylglycerol kinase eta)
- PRKCA (protein kinase C alpha)
- PLCB2 (phospholipase C beta 2)
- ROCK2 (Rho associated coiled-coil containing protein kinase 2)
- UNC13A (unc-13 homolog A)
- TNS2 (tensin 2)
- LIPG (lipase G, endothelial type)
- PRKCG (protein kinase C gamma)
- ARHGEF2 (Rho/Rac guanine nucleotide exchange factor 2)
- TRPC7 (transient receptor potential cation channel subfamily C member 7)
- DGAT1 (diacylglycerol O-acyltransferase 1)
- PRKD3 (protein kinase D3)
- KSR2 (kinase suppressor of ras 2)
- PLCD1 (phospholipase C delta 1)
- PRKCH (protein kinase C eta)
- PNPLA2 (patatin like domain 2, triacylglycerol lipase)
- CHPT1 (choline phosphotransferase 1)
- PLCB3 (phospholipase C beta 3)
- VAV2 (vav guanine nucleotide exchange factor 2)
- PLCB4 (phospholipase C beta 4)
- PLPP2 (phospholipid phosphatase 2)
- CDS2 (CDP-diacylglycerol synthase 2)
- PLCH2 (phospholipase C eta 2)
- PLEKHM3 (pleckstrin homology domain containing M3)
- UNC13B (unc-13 homolog B)
- DGKI (diacylglycerol kinase iota)
- PRKCQ (protein kinase C theta)
- PNLIPRP2 (pancreatic lipase related protein 2 (gene/pseudogene))
- TRPC6 (transient receptor potential cation channel subfamily C member 6)
- SLC27A1 (solute carrier family 27 member 1)
- UNC13C (unc-13 homolog C)
- MOGAT2 (monoacylglycerol O-acyltransferase 2)
- AWAT2 (acyl-CoA wax alcohol acyltransferase 2)
- PLCZ1 (phospholipase C zeta 1)
- PLPP3 (phospholipid phosphatase 3)
- PLCD3 (phospholipase C delta 3)
- SGMS2 (sphingomyelin synthase 2)
- DAGLA (diacylglycerol lipase alpha)
- PRKD2 (protein kinase D2)
- DGAT2 (diacylglycerol O-acyltransferase 2)
- PRKCZ (protein kinase C zeta)
- DEF8 (differentially expressed in FDCP 8 homolog)
- VAV3 (vav guanine nucleotide exchange factor 3)
- CIT (citron rho-interacting serine/threonine kinase)
- DGKQ (diacylglycerol kinase theta)
- LIPC (lipase C, hepatic type)
- RAF1 (Raf-1 proto-oncogene, serine/threonine kinase)
- DGKE (diacylglycerol kinase epsilon)
- PGS1 (phosphatidylglycerophosphate synthase 1)
- ROCK1 (Rho associated coiled-coil containing protein kinase 1)
- RASGRP4 (RAS guanyl releasing protein 4)
- DGKA (diacylglycerol kinase alpha)

Link: http://www.hmdb.ca/metabolites/HMDB55998
